# Urinary Incontinence, Stress

Organism: Homo sapiens
Source: Harmonizome dataset HuGE Navigator Gene-Phenotype Associations
Set type: phenotype
Association: gene-phenotype associations by automated GWAS curation
Measurement: genetic association by text-mining

Genes (8):
AR, MMP1, ESR1, LOXL1, MMP3, CYP19A1, COL1A1, CYP17A1
